Organism: Schizosaccharomyces pombe
Source: PomBase single-locus phenotype annotations

Genes whose perturbation gives this phenotype (2):
- puc1 (G1 cyclin Puc1): puc1+ (wild_type, Overexpression, microscopy) PMID:8006074; puc1-delta88 (partial_amino_acid_deletion, Overexpression, microscopy) PMID:8006074
- fkh2 (DNA-binding forkhead transcription factor Fkh2): fkh2-S481A (amino_acid_mutation, Not assayed or wild type, transcript expression level) PMID:26804917

Phenotype: delayed onset of meiosis
A cellular process phenotype in which one or both meiotic nuclear division(s) begins later than normal.
Identifier: FYPO:0000477
Synonyms: delayed meiosis; delayed onset of meiotic nuclear division
Parent terms: is a abnormal meiosis
